# WP_PDGFR_BETA_PATHWAY

Organism: Homo sapiens
Source: MSigDB 2026.2.Hs, WikiPathways

PDGFR beta pathway

Members (29):
- EIF2AK2 (eukaryotic translation initiation factor 2 alpha kinase 2)
- ELK1 (ETS transcription factor ELK1)
- FOS (Fos proto-oncogene, AP-1 transcription factor subunit)
- GRB2 (growth factor receptor bound protein 2)
- HRAS (HRas proto-oncogene, GTPase)
- JAK1 (Janus kinase 1)
- JAK2 (Janus kinase 2)
- JUN (Jun proto-oncogene, AP-1 transcription factor subunit)
- MAP2K1 (mitogen-activated protein kinase kinase 1)
- MAP2K4 (mitogen-activated protein kinase kinase 4)
- MAP3K1 (mitogen-activated protein kinase kinase kinase 1)
- MAPK3 (mitogen-activated protein kinase 3)
- MAPK8 (mitogen-activated protein kinase 8)
- PDGFRB (platelet derived growth factor receptor beta)
- PIK3CA (phosphatidylinositol-4,5-bisphosphate 3-kinase catalytic subunit alpha)
- PIK3R1 (phosphoinositide-3-kinase regulatory subunit 1)
- PLCG1 (phospholipase C gamma 1)
- PRKCA (protein kinase C alpha)
- PRKCB (protein kinase C beta)
- RAF1 (Raf-1 proto-oncogene, serine/threonine kinase)
- RASA1 (RAS p21 protein activator 1)
- SHC1 (SHC adaptor protein 1)
- SOS1 (SOS Ras/Rac guanine nucleotide exchange factor 1)
- SRF (serum response factor)
- STAT1 (signal transducer and activator of transcription 1)
- STAT3 (signal transducer and activator of transcription 3)
- STAT5A (signal transducer and activator of transcription 5A)
- STAT5B (signal transducer and activator of transcription 5B)
- STAT6 (signal transducer and activator of transcription 6)

Exact source: WP3972
